diphosphate metabolic process
Homo sapiens, Gene Ontology annotations

The chemical reactions and pathways involving diphosphate, the anion or salt of diphosphoric acid.

Identifier: GO:0071344
Synonyms: pyrophosphate metabolism
Parent terms: is a phosphorus metabolic process; is a oxoacid metabolic process
Aspect: biological process
Evidence codes: IEA electronic annotation; IMP mutant phenotype

Genes annotated directly (2):
- PPA2 (inorganic pyrophosphatase 2): involved in, IMP PMID:27523597
- ANKH (ANKH inorganic pyrophosphate transport regulator): involved in, IEA
